Organism: Homo sapiens
Source: Enrichr library Rare Diseases GeneRIF Gene Lists
Set type: genes associated with a disease
Resource: https://www.ncbi.nlm.nih.gov/gene/about-generif

Genes (291):
CMKLR1, SREBF2, G6PC1, TNFAIP3, CYP3A4, G0S2, APOA4, DSG1, NFE2, PDGFA, CCL5, IL18, CIDEC, MIR223, CYP2C9, CCRL2, GGT1, EGFR, TLR4, DMGDH, CYP2J2, PNPLA3, RARRES2, MAPK14, FN1,
SHBG, NR0B2, USP18, PTN, GPT, VTN, MIR363, IGF1, FABP4, LECT2, PRKAA1, PREP, NR1H2, HSD17B13, OGT, JCAD, FETUB, FFAR4, ANGPTL8, DPP4, CXCL10, MIR1207, IL1B, CD163, CYP7A1,
UBQLN4, APOE, CD36, GOLM1, RPS6KB1, LIPA, STK11, CYP4Z1, CCR5, PPARG, TP53, ACACA, FTO, CRP, CREB3L3, PPP1R3B, SLC13A5, TRA2B, DSP, SHH, CD68, ATP7B, ACSL4, IRS1, GLP1R,
PARP1, MIR384, SELENOI, FABP1, MTHFR, GFER, SERPINB4, APP, ACSS2, PEX7, HSD11B1, ALOX12, HLX, CD44, PLIN5, LATS2, FNDC5, ERN1, CFLAR, ITLN1, GCKR, LCN2, WWTR1, IARS1, TM6SF2,
NLRP3, PRKCE, NR1H4, SPP1, CHI3L1, MIR132, SAMM50, TGFBR2, ERN2, DBI, PTPN11, FUNDC2, LGALS3BP, CRTC1, DACT1, MMAB, CYP4V2, CTNNB1, RORA, LMNA, IFNL4, SIRT4, VIL1, CXCL16, RBP4,
ANXA6, AKT2, CYP2A6, CYP4F2, STAT1, NCAN, SIRT1, FADS2, NDRG2, MIR130A, VCAM1, CNR2, PDK4, PPARD, FABP3, AXL, UGT1A1, CLCN2, UCP2, MBOAT7, MIR4668, CTDNEP1, APLNR, PRDM16, P2RX7,
SLC16A11, INSR, KRT8, TLL1, FOXO3, MIR9-1, NR2C2, ENHO, MIR1271, PTPRD, MIR34A, MIR20A, MST1, MIR181B1, SCD, CISD2, AKT1, ACSM3, COL1A1, MIR195, MTTP, XBP1, LRPPRC, MIR149, HSPA5,
CASR, CDKN2A, COL13A1, FASN, LPCAT3, LIPC, PIK3R1, IL6, SCARB1, DNASE1, NR1H3, SERPINA12, ULK1, NAMPT, MIR33B, MIR155, SQSTM1, RETN, MAP3K11, INHBA, CASP9, EPAS1, CAV1, LBP, IFNL3,
ESM1, CYP1A1, TAGLN, SNTA1, ONECUT2, FGF21, ADH5, ADIPOQ, CEL, PPARA, HFE, TMBIM1, MIR122, POSTN, LOXL2, FGF19, TERT, PCYT1A, CAT, COL3A1, MIR423, ENPP2, FADS1, CD14, IL15,
SOCS3, FGFR4, LPIN1, MGLL, MAPK8, PON1, SIK1, LYPLAL1, MERTK, PCSK9, APLN, CREB3, DDB1, BCL2L1, EIF5A2, HNF1B, NR1I2, MIR17, ATF3, ACE, CEBPB, NOTCH1, ESRRG, CYP4A11, IL6R,
APOB, FGA, ELOVL2, PTEN, MLXIPL, IL33, SIRT7, SNAI1, IBTK, VEGFA, SERPINA1, SLC5A2, SIRT5, SELP, TGFBR1, SLC39A14, SOAT2, LEP, FNDC3B, HSPA1A, IGFBP1, HNF4A, PNPLA2, SENP3, SREBF1,
ACACB, TUBA8, MIR885, MMP2, FST, PEX6, TLR6, MIR548P, TNF, IL1A, BMPR1A, KRT18, FABP5, CTSD, SLC25A20, HIF1A

Set: Visceral steatosis
